GO term: EMILIN complex
Species: Macaca mulatta
Database: Gene Ontology annotations
Description: The elastin microfibril interface located protein (EMILINs) are glycoprotein complexes of the C1q/TNF superfamily characterized by an N-terminal EMI domain. EMILIN homotrimers assemble to form supramolecular EMILIN structures.
Identifier: GO:1990971
Parent terms: is a protein complex involved in cell-matrix adhesion; is a extracellular protein-containing complex; part of elastic fiber
Aspect: cellular component
Evidence codes: IBA biological aspect of ancestor; IEA electronic annotation

Genes annotated directly (3):
- EMILIN2 (elastin microfibril interfacer 2): part of, IBA; IEA
- EMILIN1 (elastin microfibril interfacer 1): part of, IEA
- EMILIN3 (elastin microfibril interfacer 3): part of, IBA; IEA
